Cholangitis, Sclerosing
Homo sapiens, Enrichr library DisGeNET

Set type: genes associated with a disease
Resource: https://www.disgenet.org

Genes (139):
ABCB4, ACTA2, ADCY3, ANKRD55, ANTXR2, ASAP2, ATG16L1, BACH2, BANK1, BCL2L11, BLTP1, BSN, C17orf67, CARD9, CARINH, CCBE1, CCL5, CCR5, CD226, CD6, CDKAL1, CDKN2A, CEP43, CFTR, CLDN1,
CLDN7, CLEC16A, CMC1, CREM, DAP, DCDC2, DDC, DENND1B, DNMT3A, ERAP1, ERAP2, ERN1, ETS1, FIBP, FLJ31356, FNDC3A, FOXP1, FUT2, GAL3ST2, GAS7, GATD3, GATD3B, GBA1LP, GCKR, GNA12,
GPBAR1, GPR35, HDAC7, HES1, HIF1A, HIPK1, HLA-DRB1, ICAM1, IFIH1, IFNGR2, IL10, IL18R1, IL1R1, IL21-AS1, IL23R, IL27, IL2RA, IL6R, INPP5A, IRGM, ITGAL, JAZF1, KEAP1, KIR3DL1, KSR1,
LINC00824, LINC02213, LRRK2, MANBA, MIR4435-2HG, MMEL1, MST1, MYRF, NDFIP1, NEUROG3, NFATC1, NFKB1, NOD2, NOS2, NPEPPS, NR5A2, NXPE1, OSMR, PARK7, PHLDB1, PKIG, PLAU, PPP2R3C, PRKCB, PRKCQ,
PRKD2, PTPN2, PTPN22, PUS10, REL-DT, RIC8B, RORC, RPS6KB1, RTEL1-TNFRSF6B, SBNO2, SETD1A, SGSM1, SH2B3, SIK2, SIRAL2, SKAP2, SLC9A8, SMAD3, SP140, SPMIP7, STAT3, TANGO6, TCF4, TEX41, THADA,
TLR4, TNFAIP3, TNFRSF14, TNFRSF1A, TNFRSF6B, TSPAN14, TYK2, UBASH3A, UBE2L3, UQCR10, ZMIZ1, ZNF365, ZNF831, ZPBP2
